# Zc3h4 (zinc finger CCCH-type containing 4)

Organism: Mus musculus
Source: ChIP-Atlas target genes
Method: ChIP-seq peaks within 1 kb of the transcription start site, averaged over public experiments; at most 1,000 genes are listed

Genes ranked by mean peak score (1000):
Grcc10, H4f16, Dynlt2a2, Dynlt2a3, Ermardl2, Tcte3, Ermardl1, Eif4a1, Ermard, Zfp706, H3c13, H2bc18, Ppp1r10, Ptma, Mrps18b, Paxip1, Klf6, Nop58, Tmem209, Ssmem1, Cirbp, Mnt, Birc6, H3c15, H3c14,
H2ac19, H2ac18, H2bc21, H2ac21, H2ac20, Usp48, Rhbdd3, Ewsr1, Ncapd2, Mrpl51, Znfx1, Dhps, Hnrnpa3, Impa2, Alyref2, Slc25a39, H4c6, Kmt2e, BC107364, Tex14, Rad51c, Vdac1, Cecr2, Hnrnpa1, Cbx5,
Gtf3c6, C87436, Hmga1b, Hmga1, Ect2, Rpl10, H4c11, Actb, Cnot8, Bola1, Polg2, Rif1, Avpi1, Cd2bp2, Rps15a, Cnot4, H2bc6, Trmo, Tomt, Lamtor1, Rmp64, Ppp1r15b, Arrdc3, H1f4, H4c3,
Hsp90ab1, H3c6, H1f3, Dnajb14, Klhl24, Tmem79, Smg5, H4c14, Pabpc1, Gdf3, Uhrf1, Gclm, Ubqln4, Lamtor2, Pfas, Ppcdc, Pym1, Epcam, Zc3h10, Rpl41, Pou2f1, Ppm1g, Gtpbp6, Ppia, Canx,
Gid8, Dido1, Mcm5, Pcbp1, Trim28, Impact, Nub1, Ube2n, Yy1, Smndc1, Sulf2, Immt, Pdia4, Ssbp1, Mmaa, Raf1, Kpnb1, Lsm4, Rps5, Srsf4, Phf10, Poldip3, Ino80, Sphk2, Rpl18,
Faf1, Slc3a2, Wbp11, BC049715, H3c7, Nfyc, Kpna2, Sgce, Peg10, Zc3h4, Smarcad1, Tti2, Dzip3, Cip2a, Trmt10a, Mttp, Atp5mc1, H1f2, Hnrnpf, Erdr1x, Pla2g6, Unk, Pole4, E2f3, Hnrnpa2b1,
Cbx3, Mcm7, Ap4m1, H2bc4, H2ac6, Gtf2i, Zbtb37, Stk40, Drg1, Slc38a7, Anln, Matcap2, Hspa4, Dkc1, Uspl1, H2bc12, H2ac12, Thumpd3, Tmed7, Eif1a, Asmt, Zbtb8os, Rbbp4, Banp, Dusp6,
Atp5mc2, Txn1, Mcts2, Sde2, Fus, Coa4, Rfx1, 1810009A15Rik, Pltp, Dars1, Pigl, Ncor1, Ubb, Ddx42, Ccdc47, Wwp2, Nfu1, Zfp219, Ncoa4, Rbm3, Uba2, Rprd2, Isca1, Ddx39b, Cdk12,
Cct2, Ppm1a, Rpl3, Zc3h6, Zfp868, H2bc9, Asxl1, Gpbp1l1, Xpot, Kxd1, Hmgb2, Hnrnpa0, Gtf2a1, Wdr12, Carf, Stat3, Cand1, Abhd11, Acp6, Nsd1, Birc2, Larp1, Arhgap35, Skap2, Srsf5,
Srsf2, Mfsd11, Klf7, Hapstr1, Rps20, Magt1, Gabpb2, Rpl21, H1f5, Tsc22d1, Ran, Pih1d1, Aldh16a1, Rlim, Slc25a1, Upf3a, Klhdc4, Fnbp4, Sumo3, H2bc24, H2bc23, H2ac24, H2ac23, Cstf3, Zswim1,
Dapk3, H4c1, H3c1, Etfrf1, Dnai7, Rpl12, Lrsam1, Drc8, Kdm5a, Topors, Tzmp1, Atf4, Rpl9, Lias, Mdn1, Zfp341, H4c17, Zw10, Zfp42, Ccm2, Srsf10, Nrf1, Ints12, Gstcd, Dyrk3,
Gsta4, Smim19, Slc20a2, Fignl1, Nsf, Stmp1, Thap1, Bclaf1, Ddx3x, Hlcs, Fbxw2, Amotl2, Sp1, G3bp1, Krcc1, Prdx1, H4c4, Sf3b3, Cog4, 4930550C14Rik, Pcna, Sart3, Iscu, Zfp655, Traf7,
Srp19, Rpl39, Odad4, Tubb5, Lrif1, Fis1, Pbrm1, Nop2, Cic, Spmap1, Ints6, Anapc15, Taf7, Serbp1, Xkr5, Slc5a6, Atraid, H3c2, Arf6, Rbm15, Uba52, Mat2a, Pelp1, Prdm10, Ezr,
Ino80e, Hirip3, Tefm, Gatb, Tada2a, Rffl, Ppp1r15a, Plekha4, Srsf3, Xrn2, Gpr19, Etv1, Mcph1, Mex3c, Mettl17, Rps4x, Ldlr, Ppp2r5c, Bbc3, Nptn, Hat1, Zfp638, Rpp25, Slc35f5, Brd2,
Tars2, Mysm1, Tep1, Usp37, Cnot9, Tuba1b, Slc38a2, Crebzf, Srebf2, Fem1a, Rbm34, Usp34, L1td1, Mga, Saysd1, Nucks1, Atxn2l, H2ax, Chchd4, Orc5, H4c18, Lrrc28, Chtop, Bend3, Pdk1,
Lsm14a, Zdhhc5, Zfp119a, Phf12, Psme3, Snx10, Tnks2, Ogt, H4c12, Cds2, Rbm14, Gm21992, Ptcd3, Polr1a, Rpl28, Mettl16, Zzz3, Fundc2, Tle3, Ankle1, Etfbkmt, Zmym2, Zfp507, Nucleolin, Tbc1d7,
Atp5f1b, Xpnpep3, St13, H2bc15, H2ac15, Lamtor4, Ube2s, Zfp1, Setd5, Mtrr, Fastkd3, Slc10a7, Schip1, Rbmxl1, H2-DMa, Ddx5, Cep95, Tial1, Rpsa, Kat7, Nkrf, Nrbf2, Zfp981, Uri1, Sltm,
Mnd1, Lrriq4, Lrrc34, Eif3b, Zfp687, Rfesd, Rpl10a, Ahcyl2, Tfap4, Kmt5b, Ccdc9, Cltc, Rpl19, Mif, Huwe1, Frrs1, Dnaja2, Slx1b, Bola2, Lcmt2, Fbxl5, Mapda, Cep295, Rbm25, Pip4p1,
Mtmr12, Eif2s3x, Ccdc171, Jund, H2bc13, H2ac13, Sugt1, Taf8, Rabggtb, Cbl, Tdrd3, Rpa2, Fancc, Slc16a1, Klf11, H3c10, Mthfd2, Zbtb44, Zbtb25, Zbtb1, H3c8, H3c11, Rab6a, Gart, Slc6a15,
Dph1, Zmat3, Ncaph2, Lmf2, Eif4ebp1, Smg7, Wrap53, Usp38, Trp53, Tbl1x, Shf, Map2k2, Hspa9, Wdr62, Tent4a, Flcn, Tmem183a, Cdt1, Naa50, Atp6v1a, Ftl1, Vars1, D17H6S56E-5, Usp53, Rrn3,
Gnpat, Fsaf1, Cst3, Caprin1, H2ac4, Vps37a, Tmem129, Tacc3, Cnot7, Btf3l4, Uxt, Adissp, Slc39a9, Gtf2ird2, Erh, Elk4, Ywhaz, Suz12, Son, Ssbp4, Camta1, Hdac4, Zc3h3, Supv3l1, Prmt3,
Fubp1, Dnajb4, Srsf7, Arl6ip1, Tango6, Pum2, Cipc, Atp5mg, Cul1, Tbc1d17, Eef1g, Akt1s1, Rsl24d1, Dut, Rad54b, Mphosph9, Mtrfr, Usp5, Mrpl10, Lrrc46, Cdca3, Rps15, Cdca7, Tbc1d2, Ergic2,
Hmgn2, Eed, Ppan, Ube2d3, Crebrf, Eif1, Rnf4, Larp4, Sp4, Kat8, Hook2, Rai14, Anapc5, Vcp, Hnrnpl, Hspa8, Eif5a, Mllt11, Klhdc8b, Cdc42se1, Ccdc71, Tmem43, Rpl27a, H2ac10, Camk2d,
Rps6, Nsun6, Arl5b, Alg8, Slc5a5, Luc7l2, Slc16a6, Pprc1, Arsg, Nop10, Tmpo, Cox5a, Hexim1, Rpl30, Rpl36a, Zmym5, Ints13, Fgfr1op2, Tomm7, Akap19, Gemin4, Dbil5, Edrf1, Slc35e2, Rnf125,
Ociad1, Zfp980, Zfp91, Lpxn, Tmsb10, Gm1070, Rnf38, Tmem220, Srsf1, Fbxo27, Ing2, Zfp189, Tm7sf3, Mrpl50, Izumo2, Rpl22l1, Ccne1, Atf7, Srcap, Trib1, Rpl13, Slc25a5, Lipt2, Gnpda1, Ywhaq,
Txnrd1, Cct8, 1110004F10Rik, Ube2q1, Ell, Ccnb2, Ccar1, Ankrd10, Spg11, Maoa, Itfg2, Dnajb12, Rps23, Rnf138, Msh6, Cnpy2, Slc25a40, Rbm39, H2bc22, H2ac22, Sec62, Cep63, Anapc13, Cyb5r1, Bcdin3d,
Htatsf1, Ezh2, Taf12, Slirp, Psph, Nrp, Dtd2, Cct6a, Alkbh1, Lactb2, Eef1a1, H4c2, Rpl35a, Iqcg, Slc7a3, Rraga, Rps10, U2surp, Bckdk, Mest, Vma12, Poldip2, Atf1, Gm45871, Atrx,
Actn4, Ing3, Arhgdia, Tomm20, Cox7c, Trap1, Suclg2, Calm2, Nr1d2, Cox20, Brwd1, Timm21, Naa38, Fbxo15, Cyb5d1, Arid1a, Utp6, H2bc3, Cep55, Ankrd11, Ppfia4, Kansl2, Hcfc1, Pbld2, Hnrnph3,
Gtpbp10, Npm1, Rnpc3, Stmn1, Pnisr, Ybx3, Mageb3, Gtpbp4, Ctdspl2, Chmp3, Coq2, Tlk1, Midn, Calr, Arid2, Napepld, H3c3, H3f3a, Spg7, Stt3b, 1700016H13Rik, Taf1d, Bkgd, Prcp, Ddias,
Clasp1, Cfl1, Zfp428, Rpl6, H2ac25, Fiz1, Chrac1, Smim10l1, Phf8, Nfatc3, Nfe2l1, Gk5, Rad18, Mrps33, Trp53inp1, Zfp119b, Zfp959, Rps17, Rnf44, Atic, Mrpl40, Mdh1b, Hira, Fastkd2, Eapp,
Trmt5, Slc38a6, Rassf3, Rpl5, Msl2, Golga1, Eif4b, Brca2, Sec24c, Csde1, Pfn1, Srrt, Hexim2, Pwwp4b, Neurl4, Etnk1, 2810408A11Rik, Xrcc5, Rnf32, Nabp1, Mre11a, Ankrd49, Aldoa, Ubap2, Usp9x,
Pip4k2b, Pcm1, Lmna, Dbf4, Bcl7b, Sp3, Ccnt1, Abcg2, Rfx3, Cetn3, Rps9, Mxd3, Abcf3, Zfp27, Slc20a1, Etaa1, Iws1, Oga, Clcn4, Tmem143, Oard1, Nfya, Etv4, Dpy30, Snx5,
Mgme1, Rpl32, Nedd4, Cops3, Atf2, Bag6, Rangrf, Sinhcaf, Utp14a, Rbfox2, Haus1, Neurl1a, Pik3r2, Parp16, Gm2237, Cep41, Rbl1, Acsbg3, Xlr5a, Nudcd2, Hmmr, Nup93, Nr2c2ap, Ppp4r3a, Armc5,
Zfp696, Psmd7, Peg3, Mrps14, Cbx7, Mettl27, BC003965, Timm17a, Hemk2, Ddx59, Zfp143, Slc10a3, Rad51ap1, Mybl2, Ireb2, Gm44504, Ferry3, Ubr7, Tmed9, Rps23rg1, Mak16, Gon7, Gm20604, Rpl11, Fam162a,
Mix23, Morf4l1, Tmem69, Lyplal1, Cap1, Sfpq, Dnaja1, Mettl25, Hnrnpr, Ccdc59, Kif20a, Gpx1, Brd8, Asxl2, Trip13, Brd9, Rab29, Bscl2, B3gnt2, Cacybp, Hnrnph1, Denr, Dock9, Zfp367, Fbxl3,
Pcmtd1, Kdm3a, Thbs3, Mtx1, Haus4, Syngr4, Fbxo47, Tubgcp5, Zfp457, Cnbp, Gm2a, Cdkl3, Vapa, Mat2b, Fancl, Taf5l, Rps14, Porcn, Zfp62, Sil1, Rabl3, Gtf2e1, Zyg11a, Avl9, Myo10,
Hps5, Gtf2h1, Slc18a1, Mllt10, Gabarap, Atp6v1b2, Anp32b, Lsm8, Eef1ece2, Eef1akmt4, Alg3, Ldha, U2af1l4, Psenen, Zfr, Rps24, Prmt5, Ywhag, Hyou1, Tcf3, Wdr4, Ift52, H4c8, Cct5, Atpsckmt,
Eif1ad, Banf1, Adh5, Snrpd3, Gucd1, Btbd10, Armc9, Smc1a, Slc39a10, Ribc1, Eda2r, Sfi1, Dnajc21, Fxr1, Cul5, Mettl8, Dcaf17, Mbd3, Timm44, Diaph2, Trmt44, Smarcc1, Rpl14, Mtg1, Tceanc,
Rfx7, Rpl23, Btf3, Maff, Clhc1, Sub1, Spata33, Chmp1a, Ahcy, H4c9, Daxx, Snrpa, BC024978, Txndc12, Spry2, Plpp1, Amn1, Ubfd1, Ears2, Sumf2, Polr2e, Rfc5, Slx4ip, Osbpl1a, Mkks,
Fbxo30, Trim71, Rps27a, Rbpj, Kctd15, Mme, Hint3, Dhx9, Atl3, Fmc1, AU041133, Ubald1, Stk38, C1galt1c1, Txnrd3, Rabgap1, Pan2, Atp13a1, Gnpnat1, Nqo1, Psmg1, Fem1b, Spint2, Sgf29, Pabpc4
